Organism: Saccharomyces cerevisiae
Source: YeastEnrichr library GO Molecular Function 2018
Set type: genes annotated to a Gene Ontology molecular function

Genes (36):
ASC1 ATG11 ATG13 CDC42 CKS1 CLB1 CLB2 CLB3 CLB4 CLB5 CLB6 CLN1 CLN2 CLN3 CMD1 DBF4 DSE1 GAL83 GSY1 GSY2 MCD1 MSH2 NUD1 PAB1 RHO1
RHO2 RHO3 RHO4 RHO5 RPS3 SIP2 SKO1 SMC3 SSK1 STE4 YPD1

Set: protein kinase binding (GO:0019901)
